Disease: Pseudohypoaldosteronism
Species: Homo sapiens
Database: Comparative Toxicogenomics Database
Identifier: MESH:D011546

Marker or mechanism genes (9):
- GNAS (GNAS complex locus): OMIM 603233, 612462
- GNAS-AS1 (GNAS antisense RNA 1): OMIM 603233
- KLHL3 (kelch like family member 3): PMID 22406640
- NR3C2 (nuclear receptor subfamily 3 group C member 2): OMIM 177735
- SCNN1A (sodium channel epithelial 1 subunit alpha): PMID 11752024
- SCNN1G (sodium channel epithelial 1 subunit gamma): PMID 8640238
- STX16 (syntaxin 16): OMIM 603233
- WNK1 (WNK lysine deficient protein kinase 1): PMID 22949526
- WNK4 (WNK lysine deficient protein kinase 4): PMID 22949526
